Organism: Rattus norvegicus
Source: Gene Ontology annotations
Aspect: cellular component
Evidence codes: IDA direct assay; IEA electronic annotation; ISO sequence orthology

Genes annotated directly (5):
- Vcan (versican): located in, IEA
- Rtbdn (retbindin): located in, ISO
- Impg2: located in, IEA; ISO
- Rbp3 (retinol binding protein 3): located in, IDA PMID:8282025; IEA
- Impg1: located in, IEA; ISO

GO term: interphotoreceptor matrix
A specialized extracellularc matrix that surrounds the photoreceptors of the retina and lies between them and the apical surface of the retinal pigment epithelium. The IPM has been implicated in several important activities required for photoreceptor function and maintenance.
Identifier: GO:0033165
Parent terms: is a specialized extracellular matrix
Child terms with annotated genes: cone matrix sheath (1)
